Gene set: Radiation Damage
Species: Homo sapiens
Database: Harmonizome dataset DisGeNET Gene-Disease Associations
Link: https://www.disgenet.org/browser/0/1/0/C3828416
Set type: disease
Association: gene-disease associations curated from genetic association studies
Measurement: genetic association by data aggregation from genome-wide association and other genetic association studies

Genes (42):
RAC1, PARP1, SLC7A3, TP53, AQP5, TNMD, RAD51, PF4, DDX53, SIRT1, CASP3, RUNX2, SOD2, HES1, XPC, FANCD2, IDH1, IL1B, SOAT1, LBR, ATM, PRKCZ, MAPK8, CD59, POLB,
HSPA5, CYLD, NLRP3, PRDX1, RABGAP1L, SMPD1, RHOA, GSC, SHH, HSPA4, TNF, HSP90AA1, PTCH1, TLR5, TGFB1, EGF, GDF11
